ARMCX4 (Homo sapiens): relations recorded in MSigDB transcription factor motif sets

ARMCX4 has its expression controlled by CDC5L; CEBPA; ETS2; HOXA9; MAZ; MEF2A; MEIS1; MYC; PAX4; POU2F1; TCF3; TFCP2.